Organism: Homo sapiens
Source: ChEA3 tissue library, endocrine glands
Content: genes co-expressed with the factor in samples of this tissue

Co-expressed genes (300):
ZNF714, ZNF100, AKAP9, ZNF430, ZNF160, ZNF875, REL, RP11-274B21.1, ATXN3, KLRD1, RPL7AP10, SCAI, UBN2, ZNF789, POLR2J2, MYLK3, ZNF224, ZNF451, PEX13, TMEM170A, MTRFR, PEAK1, ZNF841, MRNIP, TFDP2,
ZNF562, ZNF708, IRGQ, ZNF791, CYP3A5, PAXBP1, ODF2L, CCDC122, ZNF101, FRK, C12orf76, MCF2L2, AGO3, ZNF442, BCO2, BRWD1, MIPOL1, KIAA1328, CACNA1D, REV3L, PTP4A1, WSB1, MED9, DNAJC2, ZNF264,
FBXL20, KIF1B, ACSM3, BAZ2B, STK33, PLEKHA5, HAUS3, ORC4, COLEC12, AC002429.5, ASB3, PEG10, KLHL15, SMG1P3, KMT2C, ZNF124, ZNF844, MRPS25, PPP1R9A, ZNF652P1, HRK, INO80C, GON4L, STARD9, SCML1,
TTC28, TYRO3, LRRTM4, NPHP3, TNRC6A, SPATA31G1, TAS2R30, TLCD2, RASEF, ST13P14, INTU, N4BP2L2, UNC80, CSPG4P12, SLFN12L, HERC4, CD55, CENATAC, USP37, RBM39, GINS3, RUFY3, MKLN1, ZNF443, AP4S1,
RP11-1134I14.2, PGM5P2, DIP2A, CFAP69, NDUFA9P1, ZNF91, GATD1, CNKSR3, HYCC2, AC004980.7, RPAP2, ZKSCAN1, MAP3K13, OLA1P3, IL23R, ZKSCAN5, VN1R82P, RFTN2, ZNF808, ETF1P2, SFI1, XRCC2, SLC7A14, ZNF44, AC005539.2,
KPNA5, TMEM236, NOPCHAP1, PCDHA4, SAR1B, INSYN2A, ZNF814, ZNF107, AF131215.1, RP11-16E23.4, MAGI2, L2HGDH, TUT4, ZC3HAV1, TVP23CP1, LINC02898, MDM4, CEP126, AFG2A, EFCAB3, TNFRSF9, ZNF546, HSPA4L, ABCA5, ANKRD36B,
POLR2J3, YAF2, VDAC1P13, PPM1AP1, LRRTM2, PDLIM5, AWAT1, ZNF615, CCDC144BP, AC004980.10, ZNF117, EVI5, FAM228B, HSPE1P19, OPHN1, ASTN2, ZC3H11D, AP000347.2, NPAT, B4GALNT2, RO60, CCT6A3P, PIAS2, ALG14, MTMR9,
CPEB4, METTL21A, KCNT1, PCNX1, NQO2, CSAG1, ZBTB8A, BNIP3P42, CEP85L, ZNF836, RHOB, CH507-42P11.8, SPDYE16, ADAMTSL3, ZNF233, BNIP3P26, BLOC1S6, FGF9, ARIH1, SETDB2, CNTN6, FTO, STK3, ZNF225, RPL7P49,
LRRC57, GAPVD1, RAB11FIP1P1, ZNF620, FRRS1, KIAA1958, ZNF417, AKR1B15, ZFHX4, AK3, SSTR2, MPV17L, CTD-2561J22.2, FAM241A, STRIP2, ESCO1, KRT8P4, RP13-228J13.6, OGT, RNF150, SLC25A16, THAP12P3, OR9A3P, CYB5R5, SULT2A1,
STAG3, RP11-1070B7.2, OR2W2P, RP11-616K22.1, CNTRL, RAD51D, AHR, ZSCAN30, CSAG4, RP3-477O4.5, GGA2, FSIP2, BEND7P1, ZNF675, STAG3L5P, PGAP1, ZNF557, SLC35D1, CTD-2666L21.2, FGF13, PLAGL1, BSN, RIOK3, NIP7P3, ZNF136,
LSM11, SCART1, ZNF543, ZC3H12C, AC008072.1, BPIFA3, TPM3P1, ARHGAP5, GSTM3P2, ORC6, ZNF490, HOXA5, AIMP1P1, CTD-2245F17.3, NPAP1, TCAF1, PSMD10P1, CEP152, HDGFL1, ARHGAP28, ADCY8, ZNF37A, TBC1D8B, NAALAD2, LRIG2,
NT5DC3, PARP4P1, ATP6V0A2, KCNG3, PI4KAP2, SMG1, TMEM45A, MBD5, ASB9P1, SEMA6A, ZNF14, LAMA1, PAGE2, BBS2, MYORG, CLIC2, RP11-536C10.3, TPH2, ZNF625, FNBP4, FBXW7, ATXN2, HBP1, PLEKHM1P1, SMAD2

Transcription factor: ZNF431 (zinc finger protein 431)
